# tRNA-dihydrouridine17 synthase activity

Organism: Gallus gallus
Source: Gene Ontology annotations
Aspect: molecular function
Evidence codes: IEA electronic annotation

Catalysis of the reaction: a 5,6-dihydrouracil17 in tRNA + NAD(P) = H+ + a uracil17 in tRNA + NAD(P)H.

Genes annotated directly (1):
- DUS1L (dihydrouridine synthase 1 like): enables, IEA

Identifier: GO:0102263
Parent terms: is a tRNA dihydrouridine synthase activity
